Organism: Homo sapiens
Source: Probes & Drugs

Targets (8):
- ALDH1A1 (aldehyde dehydrogenase 1 family member A1): biochemical pActivity 4.95
- FTL (ferritin light chain): biochemical pActivity 4.45
- NPC1 (NPC intracellular cholesterol transporter 1): biochemical pActivity 5.55
- RAB9A (RAB9A, member RAS oncogene family): biochemical pActivity 5.45
- SMN1 (survival of motor neuron 1, telomeric): biochemical pActivity 4.95
- TAS1R1 (taste 1 receptor member 1): biochemical pActivity 5.37
- TAS1R2 (taste 1 receptor member 2): cellular pActivity 5.37
- TAS1R3 (taste 1 receptor member 3): biochemical pActivity 5.37

Compound: PD217317
